Disease: inborn glycerol kinase deficiency
Species: Homo sapiens
Database: GenCC gene-disease validity submissions
Identifier: MONDO:0010613

Genes (1):
- GK (glycerol kinase): definitive (autosomal recessive, Ambry Genetics); definitive (x-linked, ClinGen) PMID:6302392 PMID:8651297; strong (x-linked, Labcorp Genetics (formerly Invitae)) PMID:2429928 PMID:9302256; definitive (x-linked, G2P); 1 more
